Compounds and their targets, Probes & Drugs
Organism: Homo sapiens

PD181093: CYP19A1 (biochemical pActivity 9.0)
PD181574: CYP19A1 (biochemical pActivity 9.15)
PD218190: CYP19A1 (biochemical pActivity 9.31)
YM-511: CYP19A1 (biochemical pActivity 9.4; cellular pActivity 9.3)
PD186787: CYP19A1 (cellular pActivity 5.57)
PD186804: CYP19A1 (cellular pActivity 5.6)
PD186779: CYP19A1 (cellular pActivity 5.67)
PD186797: CYP19A1 (cellular pActivity 6.04)
PD179051: CYP19A1 (cellular pActivity 6.68)
MINAMESTANE: CYP19A1 (inhibitor)
TESTOLACTONE: CYP19A1 (inhibitor; biochemical pActivity 4.46; drug target)
ENDOXIFEN: CYP19A1 (inhibitor; biochemical pActivity 5.31); ESR1 (biochemical pActivity 7.52)
norendoxifen: CYP19A1 (inhibitor; biochemical pActivity 6.35); ESR1 (antagonist; biochemical pActivity 7.77); ESR2 (agonist; biochemical pActivity 7.56)
Boldione: CYP19A1 (inhibitor; biochemical pActivity 6.52)
PLOMESTANE: CYP19A1 (inhibitor; biochemical pActivity 7.82)
DIMEDAZOL: CYP1A1 (biochemical pActivity 4.01)
PD243322: CYP1A1 (biochemical pActivity 4.08); CYP2B1 (biochemical pActivity 4.28)
PD218480: CYP1A1 (biochemical pActivity 5.07)
PD181166: CYP1A1 (biochemical pActivity 5.18); CYP1A2 (biochemical pActivity 6.13); CYP1B1 (biochemical pActivity 5.68)
PD186754: CYP1A1 (biochemical pActivity 5.82); CYP1A2 (biochemical pActivity 4.19); CYP1B1 (biochemical pActivity 6.17)
KARANJIN: CYP1A1 (biochemical pActivity 5.8; cellular pActivity 7.52); CYP1B1 (cellular pActivity 6.66); CYP1A2 (cellular pActivity 8.11)
PAIB-SOs-12: CYP1A1 (biochemical pActivity 5.92)
Antitumor agent-87: CYP1A1 (biochemical pActivity 6.64)
P-XSC: CYP1A1 (biochemical pActivity 7.0); CYP1A2 (biochemical pActivity 6.7); CYP1B1 (biochemical pActivity 6.89)
Benzyl selenocyanate: CYP1A1 (biochemical pActivity 7.0); CYP1B1 (biochemical pActivity 6.89); CYP1A2 (biochemical pActivity 6.7)
PD180238: CYP1A1 (biochemical pActivity 7.21); CYP1A2 (biochemical pActivity 7.96); CYP1B1 (biochemical pActivity 8.7)
PD157407: CYP1A1 (biochemical pActivity 7.7)
CYP1B1-IN-4: CYP1A1 (cellular pActivity 5.4); CYP1B1 (cellular pActivity 9.7)
PD144015: CYP1A1 (inhibitor; biochemical pActivity 6.82)
NBD-14270: CYP1A2 (biochemical pActivity 4.15); POL (biochemical pActivity 5.64); CYP2B6 (biochemical pActivity 4.07)
ZILEUTON: CYP1A2 (biochemical pActivity 4.18); ALOX5 (biochemical pActivity 5.96)
γ-Dodecanolactone: CYP1A2 (biochemical pActivity 4.24)
PD180161: CYP1A2 (biochemical pActivity 4.34); CYP2C9 (biochemical pActivity 5.0); CYP3A4 (biochemical pActivity 5.29)
Undecanoic gamma-lactone: CYP1A2 (biochemical pActivity 4.35)
PD231874: CYP1A2 (biochemical pActivity 4.4); CYP2C19 (biochemical pActivity 5.5)
PD232160: CYP1A2 (biochemical pActivity 4.4); CYP2D6 (biochemical pActivity 5.4)
SNC 121 (hydrochloride): CYP1A2 (biochemical pActivity 4.4); CYP3A4 (biochemical pActivity 5.5)
TETRYDAMINE: CYP1A2 (biochemical pActivity 4.4); GAA (biochemical pActivity 5.0)
ACETYLCARNITINE: CYP1A2 (biochemical pActivity 4.4); HRH1 (biochemical pActivity 5.28)
ICI 215,001 hydrochloride: CYP1A2 (biochemical pActivity 4.4); LEF (biochemical pActivity 5.5)
